Organism: Gallus gallus
Source: Gene Ontology annotations
Aspect: biological process
Evidence codes: IEA electronic annotation

Genes annotated directly: involved in, IEA (4):
- CSF1R (colony stimulating factor 1 receptor)
- DCSTAMP (dendrocyte expressed seven transmembrane protein)
- FER (fer (fps/fes related) tyrosine kinase)
- PDE1B (phosphodiesterase 1B)

GO term: cellular response to macrophage colony-stimulating factor stimulus
Any process that results in a change in state or activity of a cell (in terms of movement, secretion, enzyme production, gene expression, etc.) as a result of a macrophage colony-stimulating factor stimulus.
Identifier: GO:0036006
Synonyms: cellular response to M-CSF stimulus; cellular response to macrophage colony-stimulating factor
Parent terms: is a response to macrophage colony-stimulating factor; is a cellular response to cytokine stimulus
Child terms with annotated genes: macrophage colony-stimulating factor signaling pathway (1)
